cytochrome-b5 reductase activity, acting on NADH
Xenopus tropicalis, Gene Ontology annotations

Catalysis of the reaction: 2 Fe(III)-[cytochrome b5] + NADH = 2 Fe(II)-[cytochrome b5] + NAD+ + H+.

Identifier: GO:0090524
Parent terms: is a cytochrome-b5 reductase activity, acting on NAD(P)H
Aspect: molecular function
Evidence codes: IEA electronic annotation

Genes annotated directly: enables, IEA (4):
- cyb5r1 (cytochrome b5 reductase 1)
- cyb5r2 (cytochrome b5 reductase 2)
- cyb5r3 (cytochrome b5 reductase 3)
- cyb5r4 (cytochrome b5 reductase 4)
